Organism: Homo sapiens
Source: CellMarker 2.0
Tissue: Uterus
Condition: normal

Marker genes (2):
- FGFBP2 (fibroblast growth factor binding protein 2): experiment (PMID 34054819)
- MYOM2 (myomesin 2): experiment (PMID 34054819)

Cell type: CD8+ T cell, Uterus
Cell Ontology: CL:0000625
Papers: Dysfunction of Decidual Macrophages Is a Potential Risk Factor in the Occurrence of Preeclampsia. Frontiers in immunology 2021 (PMID 34054819)
